Organism: Homo sapiens
Source: Enrichr library BioPlex 2017
Set type: proteins that physically interact with the named protein or belong to its complex
Resource: http://bioplex.hms.harvard.edu/

Genes (19):
MORN5 PRXL2B PPP2R5D PROSER2 DMWD GFOD1 RAB3GAP1 TRIP12 LRIF1 YEATS2 HELZ ZZZ3 FBXO7 GTF2A1 CCDC120 FLYWCH2 ARNT ATXN2 ADPRH

Set: BCAT1
